Disease: progressive myoclonus epilepsy 7
Species: Mus musculus
Database: Alliance of Genome Resources disease annotations
Description: A progressive myoclonus epilepsy characterized by onset of severe progressive myoclonus and infrequent tonic-clonic seizures in the first or second decades of life that has material basis in heterozygous mutation in the KCNC1 gene on chromosome 11p15.1.
Identifier: DOID:0111447
Synonyms: EPM7; KCNC1-related condition; KCNC1-RELATED DISORDER; MEAK; myoclonus epilepsy and ataxia due to potassium channel mutation; PME type 7
Parent terms: is a autosomal dominant disease; is a progressive myoclonus epilepsy
Evidence codes: IEA electronic annotation; TAS traceable author statement

Associated genes (1):
- Kcnc1 (potassium voltage gated channel, Shaw-related subfamily, member 1): implicated, TAS (Kcnc1<em1Emgol>) PMID:38266642 | implicated via orthology, IEA based on KCNC1 (Hsa)
